Organism: Mus musculus
Source: MSigDB 2026.2.Mm, GO biological process

Members (56):
Ago2, Btg2, Caprin1, Cnot1, Cnot2, Cnot3, Cnot4, Cnot6, Cnot6l, Cnot7, Cnot8, Cnot9, Cpeb3, Csde1, Dcp1a, Dcp1b, Dcp2, Dcps, Dhx36, Dhx9, Eif4enif1, Epha4, Fmr1, Helz, Hnrnpd,
Hnrnpu, Igf2bp1, Lsm1, Mlh1, Noct, Pabpc1, Pabpn1l, Paip1, Pan2, Pan3, Parn, Patl1, Patl2, Pde12, Pnldc1, Rc3h1, Rc3h2, Samd4, Samd4b, Syncrip, Tent4a, Tent4b, Tnrc6a, Tnrc6b, Tnrc6c,
Tob1, Ybx1, Zfp36, Zfp36l1, Zfp36l2, Zfp36l3

Set: GOBP_NUCLEAR_TRANSCRIBED_MRNA_CATABOLIC_PROCESS_DEADENYLATION_DEPENDENT_DECAY
nuclear-transcribed mRNA catabolic process, deadenylation-dependent decay
Exact source: GO:0000288
